# MKS complex

Organism: Danio rerio
Source: Gene Ontology annotations
Aspect: cellular component
Evidence codes: IBA biological aspect of ancestor; IEA electronic annotation; ISS sequence or structural similarity

A protein complex that is located at the ciliary transition zone and consists of several proteins some of which are membrane bound. Acts as an organiser of transition zone inner structure, specifically the Y-shaped links, in conjunction with the NPHP complex. The MKS complex also acts as part of the selective barrier that prevents diffusion of proteins between the ciliary cytoplasm and cellular cytoplasm as well as between the ciliary membrane and plasma membrane.

Genes annotated directly (8):
- tmem231 (transmembrane protein 231): part of, ISS
- mks1 (MKS transition zone complex subunit 1): part of, IBA
- b9d1 (B9 domain containing 1): part of, ISS; IBA
- tmem107 (transmembrane protein 107): part of, IBA
- b9d2 (B9 domain containing 2): part of, ISS; IBA
- zgc:112294 (zgc:112294): part of, ISS
- tmem17 (transmembrane protein 17): part of, ISS
- tmem67 (transmembrane protein 67): part of, IEA

Identifier: GO:0036038
Synonyms: MKS module
Parent terms: is a protein-containing complex; part of ciliary transition zone
